Organism: Homo sapiens
Source: Enrichr library GeneSigDB
Set type: gene signatures transcribed from tables of published papers
Resource: https://pubmed.ncbi.nlm.nih.gov/22110038/

Genes (36):
KCNN1, PCLO, CLIC5, FUCA1, SMAD1, MYO10, NME1, IDI1, KHDRBS3, TERF2, FKBP1A, SMARCA4, ANXA2, TRAF5, PIK3C3, PTP4A3, PTPRK, PRKCB, PDLIM1, VGLL4, WBP1L, GNG11, POU2AF1, ITPR3, TCFL5,
RAG1, CRMP1, ARHGEF4, TXNRD1, CD27, CBFA2T3, AP003115.1, ITPR1, FCHSD2, SCARB1, FYB1

Gene list: 12086872-Table11d
Study: PMID:12086872
